# negative regulation of amyloid fibril formation

Organism: Mus musculus
Source: Gene Ontology annotations
Aspect: biological process
Evidence codes: IEA electronic annotation; IGI genetic interaction; IMP mutant phenotype; ISO sequence orthology

Any process that stops, prevents or reduces the frequency, rate or extent of amyloid fibril formation.

Genes annotated directly (7):
- Ldlr (low density lipoprotein receptor): involved in, IGI with UniProtKB:P05067, UniProtKB:P49768 (occurs in cerebral cortex; has input App; negatively regulates microglial cell activation; negatively regulates astrocyte activation; occurs in hippocampal formation) PMID:20005821
- Pfdn1 (prefoldin 1): involved in, ISO
- Apoe (apolipoprotein E): involved in, IMP PMID:14741101
- Clu (clusterin): involved in, IMP PMID:14741101; IEA; ISO
- Pfdn4 (prefoldin 4): involved in, ISO
- Trem2 (triggering receptor expressed on myeloid cells 2): involved in, IMP (occurs in dentate gyrus of hippocampal formation) PMID:30617257
- Hspg2 (perlecan (heparan sulfate proteoglycan 2)): involved in, ISO

Genes annotated directly: involved in, IEA; ISO (5):
Vbp1 Cryab Pfdn5 Pfdn2 Pfdn6

Identifier: GO:1905907
Synonyms: down regulation of amyloid fibril formation; down-regulation of amyloid fibril formation; downregulation of amyloid fibril formation
Parent terms: is a negative regulation of protein metabolic process; is a negative regulation of supramolecular fiber organization; is a regulation of amyloid fibril formation
Regulates: negatively regulates amyloid fibril formation
